Gene list: PMC8046804-41467 2021 22478 MOESM11 ESM.xlsx-Amp AA-TCGA-Unnamed 20 TEAD1
Species: Homo sapiens
Database: Enrichr library Rummagene transcription factors
Study: PMC8046804
Set type: gene sets mined from supplementary tables of open-access papers
Resource: https://rummagene.com/

Genes (260):
TK1, DDX5, MAP2K6, NPB, JMJD6, MFSD11, CDK3, TLK2, CSNK1D, PRPSAP1, TEN1, SUMO2, ANAPC11, PRR29, CACNG1, MGAT5B, CPSF4L, METTL2A, PSMD12, MYADML2, MAFG, FAAP100, DCAF7, ENGASE, SEC14L1,
CD7, TSEN54, RAB37, SECTM1, STRADA, CYTH1, MRPL38, ARSG, BPTF, FASN, SSTR2, POLG2, GH2, C1QTNF1, SOX9, FOXK2, EFCAB3, WDR45B, TEPSIN, GAA, OXLD1, TMC8, CYGB, KCTD2, SLC26A11,
METRNL, LIMD2, EXOC7, AXIN2, ASPSCR1, NPTX1, CEP95, ABCA9, NT5C, SDK2, ACTG1, GALR2, CYB561, DUS1L, CBX4, FOXJ1, OTOP2, LRRC37B, SRSF2, CCDC137, ENPP7, MRC2, GPR142, LRRC37A2, GPRC5C,
TRIM65, BTBD17, SRP68, ARL16, GPS1, GNA13, CHMP6, RHBDF2, SCN4A, SLC39A11, CD79B, DDX42, HGS, TMC6, RECQL5, ERN1, PITPNC1, H3-5, NOL11, KCNJ2, TSPAN10, RBFOX3, HID1, CBX8, OGFOD3,
SYNGR2, DNAH17, CSHL1, PRCD, ARHGDIA, COG1, CD300LD, MAP3K3, SLC25A10, CANT1, FDXR, SOCS3, OTOP3, KIF19, USH1G, KPNA2, PRKAR1A, ABCA5, ABCA8, UBALD2, GH1, FBF1, NARF, MRPL58, ERLN,
MRPL12, MYO15B, FN3K, FADS6, RNF157, ACE, CD300C, SAP30BP, DCXR, MXRA7, SMARCD2, CDC42EP4, RAB40AL, TEX19, CBX2, SLC16A6, SMIM5, ENDOV, LRRC37A, KCNH6, ATP5PD, ACOX1, CSH2, LGALS3BP, SLC25A19,
GCGR, CD300A, CEP112, H3-3A, GALK1, CCDC57, NDUFAF8, TRIM47, MRPS7, NOTUM, QRICH2, CASKIN2, METTL23, LLGL2, FAM20A, NAT9, PSMC5, AANAT, RAC3, WIPI1, CACNG5, SLC38A10, JPT1, FSCN2, SLC16A5,
ZNF750, SLC38A12, BAIAP2, ITGB4, APOH, SPHK1, UBE2O, EIF4A3, SMURF2, RPTOR, AFMID, ARMC7, NPLOC4, WBP2, TMEM94, LRRC37A3, USP36, RGS9, PGS1, TACO1, VCF1, NUP85, TBC1D16, KCNJ16, CCDC40,
PPP1R27, UTS2R, CSH1, BAHCC1, CD300E, ABCA6, CYBC1, PECAM1, CD300LB, TNRC6C, LRRC45, ALYREF, MARCHF10, CACNG4, SLC16A3, QTGAL, CCDC47, ST6GALNAC2, METTL2B, AMZ2, FN3KRP, MIF4GD, P4HB, PDE6G, TTYH2,
HELZ, SGSH, NHERF1, LMTK1, TEX2, PRKCA, TANC2, TIMP2, PYCR1, RPL38, RAB40B, BIRC5, UNC13D, TMEM235, TBCD, FTSJ3, PCYT2, RAB40A, SIRT7, GRIN2C, CDR2L, RNF213, CD300LF, UNK, ICAM2,
MCRIP1, ST6GALNAC1, GRB2, CARD14, MILR1, HEXD, EVPL, RFNG, GGA3, DNAI2
